# spinal muscular atrophy with lower extremity predominant 2B

Organism: Drosophila melanogaster
Source: Alliance of Genome Resources disease annotations
Evidence codes: IEA electronic annotation

A spinal muscular atrophy with lower extremity predominance that is characterized by decreased fetal movements and are congenital contractures consistent with arthrogryposis multiplex congenita and that has material basis in heterozygous mutation in the BICD2 gene on chromosome 9q22.

Associated genes (1):
- BicD (Bicaudal D): implicated via orthology, IEA based on BICD2 (Hsa)

Identifier: DOID:0070350
Synonyms: SMALED2B; spinal muscular atrophy, lower extremity-predominant, 2B, autosomal dominant; spinal muscular atrophy, lower extremity-predominant, 2B, prenatal onset, autosomal dominant; spinal muscular atrophy with lower extremity predominance 2B; spinal muscular atrophy with predominant lower extremity 2B
Parent terms: is a spinal muscular atrophy with lower extremity predominant
